innate thermotolerance: decreased (part 1 of 4)
Saccharomyces cerevisiae S288C, Saccharomyces Genome Database phenotype annotations

The natural or innate ability of a cell to survive a period of exposure to an acute heat shock without pretreatment.

Genes whose perturbation gives this phenotype (579):
- MTG2 (putative GTPase MTG2): null, homozygous diploid, systematic mutation set, exponential phase | heat shock (50°C), sensitivity scale of -1 (least) to -4 (most) sensitive: -1 PMID:24142923; null, homozygous diploid, systematic mutation set, stationary phase | heat shock (50°C), sensitivity scale of -1 (least) to -4 (most) sensitive: -3 PMID:24142923
- SLM4: null, systematic mutation set, heat shock (50°C), acquired thermotolerance is also reduced PMID:24167267
- YDL032W: null, homozygous diploid, systematic mutation set, stationary phase | heat shock (50°C), sensitivity scale of -1 (least) to -4 (most) sensitive: -3 PMID:24142923
- COX15: null, homozygous diploid, systematic mutation set, stationary phase | heat shock (50°C), sensitivity scale of -1 (least) to -4 (most) sensitive: -3 PMID:24142923
- RTC6 (mitochondrial 54S ribosomal protein bL36m RTC6): null, homozygous diploid, systematic mutation set, stationary phase | heat shock (50°C), sensitivity scale of -1 (least) to -4 (most) sensitive: -3 PMID:24142923
- YKR018C: null, systematic mutation set, heat shock (50°C), acquired thermotolerance is unaffected PMID:24167267
- SQS1: null, homozygous diploid, systematic mutation set, exponential phase | heat shock (50°C), sensitivity scale of -1 (least) to -4 (most) sensitive: -1 PMID:24142923
- CYS3: null, homozygous diploid, systematic mutation set, exponential phase | heat shock (50°C), sensitivity scale of -1 (least) to -4 (most) sensitive: -2 PMID:24142923
- CCR4 (CCR4-NOT core exoribonuclease subunit CCR4): null, homozygous diploid, systematic mutation set, exponential phase | heat shock (50°C), sensitivity scale of -1 (least) to -4 (most) sensitive: -2 PMID:24142923
- STB3: null, homozygous diploid, systematic mutation set, exponential phase | heat shock (50°C), sensitivity scale of -1 (least) to -4 (most) sensitive: -1 PMID:24142923
- SPC24: null, homozygous diploid, systematic mutation set, exponential phase | heat shock (50°C), sensitivity scale of -1 (least) to -4 (most) sensitive: -1 PMID:24142923
- VPS13: null, homozygous diploid, systematic mutation set, stationary phase | heat shock (50°C), sensitivity scale of -1 (least) to -4 (most) sensitive: -2 PMID:24142923
- ISA1: null, homozygous diploid, systematic mutation set, exponential phase | heat shock (50°C), sensitivity scale of -1 (least) to -4 (most) sensitive: -3 PMID:24142923; null, homozygous diploid, systematic mutation set, stationary phase | heat shock (50°C), sensitivity scale of -1 (least) to -4 (most) sensitive: -3 PMID:24142923
- COQ2: null, homozygous diploid, systematic mutation set, stationary phase | heat shock (50°C), sensitivity scale of -1 (least) to -4 (most) sensitive: -2 PMID:24142923
- PSP1: null, homozygous diploid, systematic mutation set, exponential phase | heat shock (50°C), sensitivity scale of -1 (least) to -4 (most) sensitive: -2 PMID:24142923
- MRT4: null, homozygous diploid, systematic mutation set, exponential phase | heat shock (50°C), sensitivity scale of -1 (least) to -4 (most) sensitive: -1 PMID:24142923
- PGD1: null, homozygous diploid, systematic mutation set, exponential phase | heat shock (50°C), sensitivity scale of -1 (least) to -4 (most) sensitive: -1 PMID:24142923
- BCY1: null, classical genetics, heat shock (55°C) PMID:3037314; unspecified, heterozygous diploid, heat shock (50°C) PMID:16597929; null, heterozygous diploid, systematic mutation set, exponential phase | heat shock (50°C), sensitivity scale of -1 (least) to -4 (most) sensitive: -3 PMID:24142923; 1 more
- CAK1: overexpression, classical genetics, elevated temperature (34°C) | heat shock (55deg C), >10-fold increase in heat shock sensitivity in mutant cells when cak1-17 is present at high copy num PMID:9135146
- UGP1: null, heterozygous diploid, systematic mutation set, exponential phase | heat shock (50°C), sensitivity scale of -1 (least) to -4 (most) sensitive: -1 PMID:24142923
- TYW3: null, classical genetics, heat shock (50°C) PMID:18629174
- DCC1: null, homozygous diploid, systematic mutation set, exponential phase | heat shock (50°C), sensitivity scale of -1 (least) to -4 (most) sensitive: -3 PMID:24142923
- GID11: null, homozygous diploid, systematic mutation set, exponential phase | heat shock (50°C), sensitivity scale of -1 (least) to -4 (most) sensitive: -2 PMID:24142923
- MRX12: null, homozygous diploid, systematic mutation set, exponential phase | heat shock (50°C), sensitivity scale of -1 (least) to -4 (most) sensitive: -2 PMID:24142923
- MAL13: null, homozygous diploid, systematic mutation set, exponential phase | heat shock (50°C), sensitivity scale of -1 (least) to -4 (most) sensitive: -2 PMID:24142923
- YOR131C: null, classical genetics, heat shock (50°C) PMID:18629174
- OPI9: null, homozygous diploid, systematic mutation set, exponential phase | heat shock (50°C), sensitivity scale of -1 (least) to -4 (most) sensitive: -2 PMID:24142923
- PET122: null, homozygous diploid, systematic mutation set, stationary phase | heat shock (50°C), sensitivity scale of -1 (least) to -4 (most) sensitive: -3 PMID:24142923
- MTE1: null, homozygous diploid, systematic mutation set, exponential phase | heat shock (50°C), sensitivity scale of -1 (least) to -4 (most) sensitive: -1 PMID:24142923
- CAF40: null, homozygous diploid, systematic mutation set, exponential phase | heat shock (50°C), sensitivity scale of -1 (least) to -4 (most) sensitive: -1 PMID:24142923
- DBP2: null, heterozygous diploid, systematic mutation set, exponential phase | heat shock (50°C), sensitivity scale of -1 (least) to -4 (most) sensitive: -1 PMID:24142923
- YNR042W: null, homozygous diploid, systematic mutation set, stationary phase | heat shock (50°C), sensitivity scale of -1 (least) to -4 (most) sensitive: -3 PMID:24142923
- RSM10: null, homozygous diploid, systematic mutation set, exponential phase | heat shock (50°C), sensitivity scale of -1 (least) to -4 (most) sensitive: -1 PMID:24142923; null, homozygous diploid, systematic mutation set, stationary phase | heat shock (50°C), sensitivity scale of -1 (least) to -4 (most) sensitive: -1 PMID:24142923
- CHD1: null, homozygous diploid, systematic mutation set, stationary phase | heat shock (50°C), sensitivity scale of -1 (least) to -4 (most) sensitive: -2 PMID:24142923
- RPN7: null, heterozygous diploid, systematic mutation set, exponential phase | heat shock (50°C), sensitivity scale of -1 (least) to -4 (most) sensitive: -1 PMID:24142923
- YEN1: null, homozygous diploid, systematic mutation set, stationary phase | heat shock (50°C), sensitivity scale of -1 (least) to -4 (most) sensitive: -3 PMID:24142923
- YPR146C: null, homozygous diploid, systematic mutation set, exponential phase | heat shock (50°C), sensitivity scale of -1 (least) to -4 (most) sensitive: -2 PMID:24142923
- RRP40: null, homozygous diploid, systematic mutation set, exponential phase | heat shock (50°C), sensitivity scale of -1 (least) to -4 (most) sensitive: -1 PMID:24142923; null, homozygous diploid, systematic mutation set, stationary phase | heat shock (50°C), sensitivity scale of -1 (least) to -4 (most) sensitive: -2 PMID:24142923
- GPI14 (glycosylphosphatidylinositol-alpha 1,4 mannosyltransferase I): null, heterozygous diploid, systematic mutation set, exponential phase | heat shock (50°C), sensitivity scale of -1 (least) to -4 (most) sensitive: -1 PMID:24142923
- RAD50 (MRX complex DNA-binding subunit): null, homozygous diploid, systematic mutation set, exponential phase | heat shock (50°C), sensitivity scale of -1 (least) to -4 (most) sensitive: -4 PMID:24142923
- AFG3: null, homozygous diploid, systematic mutation set, stationary phase | heat shock (50°C), sensitivity scale of -1 (least) to -4 (most) sensitive: -3 PMID:24142923
- VMA13: null, homozygous diploid, systematic mutation set, exponential phase | heat shock (50°C), sensitivity scale of -1 (least) to -4 (most) sensitive: -3 PMID:24142923
- RPL39: null, homozygous diploid, systematic mutation set, exponential phase | heat shock (50°C), sensitivity scale of -1 (least) to -4 (most) sensitive: -3 PMID:24142923
- POL31: null, homozygous diploid, systematic mutation set, exponential phase | heat shock (50°C), sensitivity scale of -1 (least) to -4 (most) sensitive: -4 PMID:24142923
- GSC2: null, classical genetics, heat shock (55°C), mutant spores are more sensitive to heat shock than wt PMID:17158736
- QCR7: null, homozygous diploid, systematic mutation set, exponential phase | heat shock (50°C), sensitivity scale of -1 (least) to -4 (most) sensitive: -4 PMID:24142923; null, homozygous diploid, systematic mutation set, stationary phase | heat shock (50°C), sensitivity scale of -1 (least) to -4 (most) sensitive: -2 PMID:24142923
- UTP14: null, heterozygous diploid, systematic mutation set, exponential phase | heat shock (50°C), sensitivity scale of -1 (least) to -4 (most) sensitive: -2 PMID:24142923; null, heterozygous diploid, systematic mutation set, stationary phase | heat shock (50°C), sensitivity scale of -1 (least) to -4 (most) sensitive: -4 PMID:24142923
- STP22: null, homozygous diploid, systematic mutation set, exponential phase | heat shock (50°C), sensitivity scale of -1 (least) to -4 (most) sensitive: -3 PMID:24142923
- VPS54: null, homozygous diploid, systematic mutation set, exponential phase | heat shock (50°C), sensitivity scale of -1 (least) to -4 (most) sensitive: -1 PMID:24142923; null, homozygous diploid, systematic mutation set, stationary phase | heat shock (50°C), sensitivity scale of -1 (least) to -4 (most) sensitive: -1 PMID:24142923
- NPL3: null, homozygous diploid, systematic mutation set, exponential phase | heat shock (50°C), sensitivity scale of -1 (least) to -4 (most) sensitive: -4 PMID:24142923; null, homozygous diploid, systematic mutation set, stationary phase | heat shock (50°C), sensitivity scale of -1 (least) to -4 (most) sensitive: -2 PMID:24142923
- PDE2: null, classical genetics, heat shock (50°C), viability decreased to 1-2% compared to 50% in wt cells PMID:18629174
- GID7: null, homozygous diploid, systematic mutation set, exponential phase | heat shock (50°C), sensitivity scale of -1 (least) to -4 (most) sensitive: -2 PMID:24142923
- HST3: null, homozygous diploid, systematic mutation set, exponential phase | heat shock (50°C), sensitivity scale of -1 (least) to -4 (most) sensitive: -4 PMID:24142923
- TIP41: null, homozygous diploid, systematic mutation set, exponential phase | heat shock (50°C), sensitivity scale of -1 (least) to -4 (most) sensitive: -1 PMID:24142923
- KAP123: null, homozygous diploid, systematic mutation set, exponential phase | heat shock (50°C), sensitivity scale of -1 (least) to -4 (most) sensitive: -2 PMID:24142923
- MDL1: null, homozygous diploid, systematic mutation set, exponential phase | heat shock (50°C), sensitivity scale of -1 (least) to -4 (most) sensitive: -1 PMID:24142923
- YJL175W: null, systematic mutation set, heat shock (50°C), acquired thermotolerance is also reduced PMID:24167267
- ERG6: null, homozygous diploid, systematic mutation set, exponential phase | heat shock (50°C), sensitivity scale of -1 (least) to -4 (most) sensitive: -1 PMID:24142923
- NUP84: null, homozygous diploid, systematic mutation set, exponential phase | heat shock (50°C), sensitivity scale of -1 (least) to -4 (most) sensitive: -1 PMID:24142923
- MRPL4: null, homozygous diploid, systematic mutation set, stationary phase | heat shock (50°C), sensitivity scale of -1 (least) to -4 (most) sensitive: -3 PMID:24142923
- SAS4: null, homozygous diploid, systematic mutation set, exponential phase | heat shock (50°C), sensitivity scale of -1 (least) to -4 (most) sensitive: -1 PMID:24142923
- UBI4: null, homozygous diploid, systematic mutation set, stationary phase | heat shock (50°C), sensitivity scale of -1 (least) to -4 (most) sensitive: -2 PMID:24142923
- RPL19B: null, homozygous diploid, systematic mutation set, exponential phase | heat shock (50°C), sensitivity scale of -1 (least) to -4 (most) sensitive: -1 PMID:24142923
- MRPL24: null, homozygous diploid, systematic mutation set, exponential phase | heat shock (50°C), sensitivity scale of -1 (least) to -4 (most) sensitive: -2 PMID:24142923; null, homozygous diploid, systematic mutation set, stationary phase | heat shock (50°C), sensitivity scale of -1 (least) to -4 (most) sensitive: -3 PMID:24142923
- SPT21: null, homozygous diploid, systematic mutation set, exponential phase | heat shock (50°C), sensitivity scale of -1 (least) to -4 (most) sensitive: -2 PMID:24142923
- PEX31: null, homozygous diploid, systematic mutation set, stationary phase | heat shock (50°C), sensitivity scale of -1 (least) to -4 (most) sensitive: -1 PMID:24142923
- TPS1: null, classical genetics, heat shock (50°C) PMID:24167267
- MCK1: null, homozygous diploid, systematic mutation set, stationary phase | heat shock (50°C), sensitivity scale of -1 (least) to -4 (most) sensitive: -3 PMID:24142923; null, systematic mutation set, heat shock (50°C), acquired thermotolerance is unaffected PMID:24167267
- ERG24: null, homozygous diploid, systematic mutation set, exponential phase | heat shock (50°C), sensitivity scale of -1 (least) to -4 (most) sensitive: -4 PMID:24142923; null, homozygous diploid, systematic mutation set, stationary phase | heat shock (50°C), sensitivity scale of -1 (least) to -4 (most) sensitive: -3 PMID:24142923
- OXA1: null, homozygous diploid, systematic mutation set, stationary phase | heat shock (50°C), sensitivity scale of -1 (least) to -4 (most) sensitive: -3 PMID:24142923
- RPL9B: null, systematic mutation set, heat shock (50°C), acquired thermotolerance is unaffected PMID:24167267
- SXM1: null, homozygous diploid, systematic mutation set, stationary phase | heat shock (50°C), sensitivity scale of -1 (least) to -4 (most) sensitive: -1 PMID:24142923
- RCY1: null, homozygous diploid, systematic mutation set, exponential phase | heat shock (50°C), sensitivity scale of -1 (least) to -4 (most) sensitive: -1 PMID:24142923
- IBA57: null, homozygous diploid, systematic mutation set, exponential phase | heat shock (50°C), sensitivity scale of -1 (least) to -4 (most) sensitive: -2 PMID:24142923; null, homozygous diploid, systematic mutation set, stationary phase | heat shock (50°C), sensitivity scale of -1 (least) to -4 (most) sensitive: -3 PMID:24142923
- RHO4: null, systematic mutation set, heat shock (50°C), acquired thermotolerance is unaffected PMID:24167267
- CDD1: null, homozygous diploid, systematic mutation set, exponential phase | heat shock (50°C), sensitivity scale of -1 (least) to -4 (most) sensitive: -2 PMID:24142923
- IMP1: null, homozygous diploid, systematic mutation set, stationary phase | heat shock (50°C), sensitivity scale of -1 (least) to -4 (most) sensitive: -3 PMID:24142923
- BEM4: null, homozygous diploid, systematic mutation set, exponential phase | heat shock (50°C), sensitivity scale of -1 (least) to -4 (most) sensitive: -2 PMID:24142923
- HSL7: null, homozygous diploid, systematic mutation set, exponential phase | heat shock (50°C), sensitivity scale of -1 (least) to -4 (most) sensitive: -3 PMID:24142923
- PEP4: null, homozygous diploid, systematic mutation set, exponential phase | heat shock (50°C), sensitivity scale of -1 (least) to -4 (most) sensitive: -2 PMID:24142923
- BUD23: null, homozygous diploid, systematic mutation set, exponential phase | heat shock (50°C), sensitivity scale of -1 (least) to -4 (most) sensitive: -4 PMID:24142923
- LCB5: null, homozygous diploid, systematic mutation set, stationary phase | heat shock (50°C), sensitivity scale of -1 (least) to -4 (most) sensitive: -3 PMID:24142923
- UBC1: unspecified, classical genetics, heat shock (45°C) PMID:21996927; null, homozygous diploid, systematic mutation set, exponential phase | heat shock (50°C), sensitivity scale of -1 (least) to -4 (most) sensitive: -1 PMID:24142923
- MTC7: null, homozygous diploid, systematic mutation set, exponential phase | heat shock (50°C), sensitivity scale of -1 (least) to -4 (most) sensitive: -2 PMID:24142923
- YGR228W: null, homozygous diploid, systematic mutation set, exponential phase | heat shock (50°C), sensitivity scale of -1 (least) to -4 (most) sensitive: -1 PMID:24142923
- COQ1: null, homozygous diploid, systematic mutation set, exponential phase | heat shock (50°C), sensitivity scale of -1 (least) to -4 (most) sensitive: -2 PMID:24142923; null, homozygous diploid, systematic mutation set, stationary phase | heat shock (50°C), sensitivity scale of -1 (least) to -4 (most) sensitive: -3 PMID:24142923
- SPT23: null, classical genetics, cold shock (10°C), decline in recoverability from a 15 hour cold shock PMID:32077151
- DOT6 (Dot6p): null, homozygous diploid, systematic mutation set, exponential phase | heat shock (50°C), sensitivity scale of -1 (least) to -4 (most) sensitive: -2 PMID:24142923
- TPK1: null, homozygous diploid, systematic mutation set, exponential phase | heat shock (50°C), sensitivity scale of -1 (least) to -4 (most) sensitive: -1 PMID:24142923
- VPS25: null, homozygous diploid, systematic mutation set, stationary phase | heat shock (50°C), sensitivity scale of -1 (least) to -4 (most) sensitive: -1 PMID:24142923
- TFB3: null, homozygous diploid, systematic mutation set, exponential phase | heat shock (50°C), sensitivity scale of -1 (least) to -4 (most) sensitive: -3 PMID:24142923
- HSP31: null, classical genetics, heat shock (50°C) PMID:24706893
- YML018C: null, homozygous diploid, systematic mutation set, exponential phase | heat shock (50°C), sensitivity scale of -1 (least) to -4 (most) sensitive: -3 PMID:24142923
- LRE1: null, classical genetics, stationary phase | heat shock (51°C) PMID:11580836
- SNO4: null, classical genetics, heat shock (50°C) PMID:24706893
- MNN11: null, homozygous diploid, systematic mutation set, exponential phase | heat shock (50°C), sensitivity scale of -1 (least) to -4 (most) sensitive: -1 PMID:24142923; null, homozygous diploid, systematic mutation set, stationary phase | heat shock (50°C), sensitivity scale of -1 (least) to -4 (most) sensitive: -1 PMID:24142923
- RPS9B: null, homozygous diploid, systematic mutation set, exponential phase | heat shock (50°C), sensitivity scale of -1 (least) to -4 (most) sensitive: -1 PMID:24142923
- RRN6: null, heterozygous diploid, systematic mutation set, exponential phase | heat shock (50°C), sensitivity scale of -1 (least) to -4 (most) sensitive: -1 PMID:24142923
- RFX1: null, homozygous diploid, systematic mutation set, exponential phase | heat shock (50°C), sensitivity scale of -1 (least) to -4 (most) sensitive: -1 PMID:24142923; null, systematic mutation set, heat shock (50°C), acquired thermotolerance is unaffected PMID:24167267
- DBP8: null, homozygous diploid, systematic mutation set, exponential phase | heat shock (50°C), sensitivity scale of -1 (least) to -4 (most) sensitive: -1 PMID:24142923; null, homozygous diploid, systematic mutation set, stationary phase | heat shock (50°C), sensitivity scale of -1 (least) to -4 (most) sensitive: -3 PMID:24142923
- MCM21: null, homozygous diploid, systematic mutation set, exponential phase | heat shock (50°C), sensitivity scale of -1 (least) to -4 (most) sensitive: -3 PMID:24142923
- LDB17 (Ldb17p): null, homozygous diploid, systematic mutation set, exponential phase | heat shock (50°C), sensitivity scale of -1 (least) to -4 (most) sensitive: -1 PMID:24142923
- PDX3: null, homozygous diploid, systematic mutation set, exponential phase | heat shock (50°C), sensitivity scale of -1 (least) to -4 (most) sensitive: -2 PMID:24142923
- MSE1: null, homozygous diploid, systematic mutation set, stationary phase | heat shock (50°C), sensitivity scale of -1 (least) to -4 (most) sensitive: -3 PMID:24142923
- CDC34: null, heterozygous diploid, systematic mutation set, exponential phase | heat shock (50°C), sensitivity scale of -1 (least) to -4 (most) sensitive: -1 PMID:24142923
- PIL1: overexpression, classical genetics, exponential phase | heat shock (45°C), 7-fold more sensitive than wt PMID:15016821
- YLR358C: null, homozygous diploid, systematic mutation set, exponential phase | heat shock (50°C), sensitivity scale of -1 (least) to -4 (most) sensitive: -2 PMID:24142923
- SRD1: null, homozygous diploid, systematic mutation set, exponential phase | heat shock (50°C), sensitivity scale of -1 (least) to -4 (most) sensitive: -1 PMID:24142923; null, homozygous diploid, systematic mutation set, stationary phase | heat shock (50°C), sensitivity scale of -1 (least) to -4 (most) sensitive: -1 PMID:24142923
- EFM4: null, systematic mutation set, heat shock (50°C), acquired thermotolerance is unaffected PMID:24167267
- YGL074C: null, heterozygous diploid, systematic mutation set, exponential phase | heat shock (50°C), sensitivity scale of -1 (least) to -4 (most) sensitive: -1; overlaps 5' end of essential HSF1 gene PMID:24142923
- GEP4: null, homozygous diploid, systematic mutation set, exponential phase | heat shock (50°C), sensitivity scale of -1 (least) to -4 (most) sensitive: -1 PMID:24142923
- MRP1 (mitochondrial 37S ribosomal protein mS43 MRP1): null, homozygous diploid, systematic mutation set, exponential phase | heat shock (50°C), sensitivity scale of -1 (least) to -4 (most) sensitive: -2 PMID:24142923; null, homozygous diploid, systematic mutation set, stationary phase | heat shock (50°C), sensitivity scale of -1 (least) to -4 (most) sensitive: -3 PMID:24142923
- YOR170W: null, systematic mutation set, heat shock (50°C), acquired thermotolerance is unaffected PMID:24167267
- YLL044W: null, systematic mutation set, heat shock (50°C), acquired thermotolerance is unaffected PMID:24167267
- NPR2: null, homozygous diploid, systematic mutation set, exponential phase | heat shock (50°C), sensitivity scale of -1 (least) to -4 (most) sensitive: -1 PMID:24142923; null, homozygous diploid, systematic mutation set, stationary phase | heat shock (50°C), sensitivity scale of -1 (least) to -4 (most) sensitive: -1 PMID:24142923
- SUB1: null, homozygous diploid, systematic mutation set, stationary phase | heat shock (50°C), sensitivity scale of -1 (least) to -4 (most) sensitive: -2 PMID:24142923
- SAC1 (phosphatidylinositol-3-phosphatase SAC1): null, classical genetics, heat shock (50°C) PMID:12695846; null, homozygous diploid, systematic mutation set, exponential phase | heat shock (50°C), sensitivity scale of -1 (least) to -4 (most) sensitive: -1 PMID:24142923
- MSB4: null, homozygous diploid, systematic mutation set, exponential phase | heat shock (50°C), sensitivity scale of -1 (least) to -4 (most) sensitive: -1 PMID:24142923
- RPB4: null, homozygous diploid, systematic mutation set, stationary phase | heat shock (50°C), sensitivity scale of -1 (least) to -4 (most) sensitive: -3 PMID:24142923
- YOR376W: null, classical genetics, heat shock (50°C) PMID:18629174
- YIM1 (Yim1p): null, homozygous diploid, systematic mutation set, exponential phase | heat shock (50°C), sensitivity scale of -1 (least) to -4 (most) sensitive: -1 PMID:24142923
- IES3: null, classical genetics, heat shock (50°C) PMID:18629174; null, homozygous diploid, systematic mutation set, exponential phase | heat shock (50°C), sensitivity scale of -1 (least) to -4 (most) sensitive: -1 PMID:24142923
- TSR2: null, homozygous diploid, systematic mutation set, exponential phase | heat shock (50°C), sensitivity scale of -1 (least) to -4 (most) sensitive: -4 PMID:24142923
- PYC1: null, systematic mutation set, heat shock (50°C), acquired thermotolerance is unaffected PMID:24167267
- RPL37A: null, homozygous diploid, systematic mutation set, exponential phase | heat shock (50°C), sensitivity scale of -1 (least) to -4 (most) sensitive: -2 PMID:24142923
- SNA2: null, classical genetics, heat shock (50°C) PMID:18629174
- PSR1: null, homozygous diploid, systematic mutation set, exponential phase | heat shock (50°C), sensitivity scale of -1 (least) to -4 (most) sensitive: -2 PMID:24142923
- VID30: null, homozygous diploid, systematic mutation set, exponential phase | heat shock (50°C), sensitivity scale of -1 (least) to -4 (most) sensitive: -1 PMID:24142923
- NPT1: null, homozygous diploid, systematic mutation set, exponential phase | heat shock (50°C), sensitivity scale of -1 (least) to -4 (most) sensitive: -1 PMID:24142923
- SRF1: null, homozygous diploid, systematic mutation set, stationary phase | heat shock (50°C), sensitivity scale of -1 (least) to -4 (most) sensitive: -2 PMID:24142923
- MRS2: null, homozygous diploid, systematic mutation set, exponential phase | heat shock (50°C), sensitivity scale of -1 (least) to -4 (most) sensitive: -2 PMID:24142923
- YDR034C-A: null, homozygous diploid, systematic mutation set, stationary phase | heat shock (50°C), sensitivity scale of -1 (least) to -4 (most) sensitive: -1 PMID:24142923
- MNL1 (alpha-1,2-mannosidase MNL1): null, systematic mutation set, heat shock (50°C), acquired thermotolerance is unaffected PMID:24167267
- TGS1: null, homozygous diploid, systematic mutation set, exponential phase | heat shock (50°C), sensitivity scale of -1 (least) to -4 (most) sensitive: -1 PMID:24142923
- NCS6: null, homozygous diploid, systematic mutation set, exponential phase | heat shock (50°C), sensitivity scale of -1 (least) to -4 (most) sensitive: -1 PMID:24142923
- BRE1: null, homozygous diploid, systematic mutation set, stationary phase | heat shock (50°C), sensitivity scale of -1 (least) to -4 (most) sensitive: -3 PMID:24142923
- MPS3: null, homozygous diploid, systematic mutation set, exponential phase | heat shock (50°C), sensitivity scale of -1 (least) to -4 (most) sensitive: -3 PMID:24142923
- SNF12: null, heterozygous diploid, systematic mutation set, stationary phase | heat shock (50°C), sensitivity scale of -1 (least) to -4 (most) sensitive: -4 PMID:24142923
- YDR340W: null, systematic mutation set, heat shock (50°C), acquired thermotolerance is unaffected PMID:24167267
- TOS2: null, classical genetics, heat shock (50°C) PMID:18629174
- VPS27 (ESCRT-0 subunit protein VPS27): null, homozygous diploid, systematic mutation set, exponential phase | heat shock (50°C), sensitivity scale of -1 (least) to -4 (most) sensitive: -1 PMID:24142923
- RPL33A (60S ribosomal protein eL33 RPL33A): null, heterozygous diploid, systematic mutation set, exponential phase | heat shock (50°C), sensitivity scale of -1 (least) to -4 (most) sensitive: -2 PMID:24142923
- RPB9: null, homozygous diploid, systematic mutation set, exponential phase | heat shock (50°C), sensitivity scale of -1 (least) to -4 (most) sensitive: -3 PMID:24142923
- YDR537C: null, homozygous diploid, systematic mutation set, exponential phase | heat shock (50°C), sensitivity scale of -1 (least) to -4 (most) sensitive: -2 PMID:24142923
- RSM24: null, homozygous diploid, systematic mutation set, exponential phase | heat shock (50°C), sensitivity scale of -1 (least) to -4 (most) sensitive: -1 PMID:24142923
- VPS8: null, homozygous diploid, systematic mutation set, exponential phase | heat shock (50°C), sensitivity scale of -1 (least) to -4 (most) sensitive: -2 PMID:24142923
- RIM15: null, homozygous diploid, stationary phase | heat shock (42°C) PMID:9744870; null, classical genetics, heat shock (55°C) PMID:19805817; null, homozygous diploid, systematic mutation set, exponential phase | heat shock (50°C), sensitivity scale of -1 (least) to -4 (most) sensitive: -1 PMID:24142923; 2 more
- MMS22: null, classical genetics, heat shock (50°C) PMID:18629174
- SKM1: null, homozygous diploid, systematic mutation set, exponential phase | heat shock (50°C), sensitivity scale of -1 (least) to -4 (most) sensitive: -1 PMID:24142923
- SRB5: null, homozygous diploid, systematic mutation set, exponential phase | heat shock (50°C), sensitivity scale of -1 (least) to -4 (most) sensitive: -2 PMID:24142923; null, homozygous diploid, systematic mutation set, stationary phase | heat shock (50°C), sensitivity scale of -1 (least) to -4 (most) sensitive: -1 PMID:24142923
- MRPL40: null, homozygous diploid, systematic mutation set, exponential phase | heat shock (50°C), sensitivity scale of -1 (least) to -4 (most) sensitive: -1 PMID:24142923; null, homozygous diploid, systematic mutation set, stationary phase | heat shock (50°C), sensitivity scale of -1 (least) to -4 (most) sensitive: -3 PMID:24142923
